# Progressive visual loss

Organism: Homo sapiens
Source: Human Phenotype Ontology gene annotations

A reduction of previously attained ability to see.

Genes with this phenotype in their diseases (122):
- ABCA4 (ATP binding cassette subfamily A member 4): Cone rod dystrophy (ORPHA:1872, frequent)
- ADAM9 (ADAM metallopeptidase domain 9): Cone rod dystrophy (ORPHA:1872, frequent)
- AGTPBP1 (ATP/GTP binding carboxypeptidase 1): Pontocerebellar hypoplasia type 1 (ORPHA:2254, frequent)
- AIP (AHR interacting HSP90 co-chaperone): Prolactinoma (ORPHA:2965, frequent)
- AIPL1 (AIP like 1 HSP90 co-chaperone): Cone rod dystrophy (ORPHA:1872, frequent)
- APOE (apolipoprotein E): age related macular degeneration 1 (OMIM:603075)
- ARL3 (ARF like GTPase 3): Joubert syndrome 35 (OMIM:618161)
- ATF6 (activating transcription factor 6): Cone rod dystrophy (ORPHA:1872, frequent)
- ATP1A3 (ATPase Na+/K+ transporting subunit alpha 3): cerebellar ataxia-areflexia-pes cavus-optic atrophy-sensorineural hearing loss syndrome (OMIM:601338)
- ATXN7 (ataxin 7): spinocerebellar ataxia 7 (OMIM:164500)
- BRAF (B-Raf proto-oncogene, serine/threonine kinase): cardiofaciocutaneous syndrome 1 (OMIM:115150)
- C19orf12 (chromosome 19 open reading frame 12): neurodegeneration with brain iron accumulation 4 (OMIM:614298)
- CACNA1F (calcium voltage-gated channel subunit alpha1 F): Cone rod dystrophy (ORPHA:1872, frequent)
- CACNA2D4 (calcium voltage-gated channel auxiliary subunit alpha2delta 4): Cone rod dystrophy (ORPHA:1872, frequent)
- CARS2 (cysteinyl-tRNA synthetase 2, mitochondrial): Combined oxidative phosphorylation defect type 27 (ORPHA:477774, frequent)
- CDH23 (cadherin related 23): Prolactinoma (ORPHA:2965, frequent); TSH-secreting pituitary adenoma (ORPHA:91347, frequent)
- CDHR1 (cadherin related family member 1): cone-rod dystrophy 15 (OMIM:613660, 6/6); Cone rod dystrophy (ORPHA:1872, frequent)
- CEP164 (centrosomal protein 164): Senior-Loken syndrome (ORPHA:3156, frequent)
- CEP290 (centrosomal protein 290): Senior-Loken syndrome (ORPHA:3156, frequent)
- CFAP410 (cilia and flagella associated protein 410): Cone rod dystrophy (ORPHA:1872, frequent)
- CFAP418 (cilia and flagella associated protein 418): cone-rod dystrophy 16 (OMIM:614500); Cone rod dystrophy (ORPHA:1872, frequent)
- CFH (complement factor H): basal laminar drusen (OMIM:126700)
- CFHR1 (complement factor H related 1): age related macular degeneration 1 (OMIM:603075)
- CFHR3 (complement factor H related 3): age related macular degeneration 1 (OMIM:603075)
- CFI (complement factor I): age related macular degeneration 13 (OMIM:615439)
- CHM (CHM Rab escort protein): choroideremia (OMIM:303100, 3/3); Choroideremia (ORPHA:180, frequent)
- CLN3 (CLN3 lysosomal/endosomal transmembrane protein, battenin): neuronal ceroid lipofuscinosis 3 (OMIM:204200, 1/1)
- CLN5 (CLN5 lysosomal BMP synthase): neuronal ceroid lipofuscinosis 5 (OMIM:256731, 2/2)
- CLN6 (CLN6 transmembrane ER protein): ceroid lipofuscinosis, neuronal, 6A (OMIM:601780)
- CLN8 (CLN8 transmembrane ER and ERGIC protein): Northern epilepsy (ORPHA:1947, frequent); neuronal ceroid lipofuscinosis 8 (OMIM:600143, 6/6)
- CNGA3 (cyclic nucleotide gated channel subunit alpha 3): Cone rod dystrophy (ORPHA:1872, frequent)
- COL17A1 (collagen type XVII alpha 1 chain): Epithelial recurrent erosion dystrophy (ORPHA:293381, very frequent)
- COL18A1 (collagen type XVIII alpha 1 chain): Knobloch syndrome (ORPHA:1571, frequent)
- CRX (cone-rod homeobox): Cone rod dystrophy (ORPHA:1872, frequent)
- CYP4V2 (cytochrome P450 family 4 subfamily V member 2): Bietti crystalline corneoretinal dystrophy (OMIM:210370)
- DCN (decorin): congenital stromal corneal dystrophy (OMIM:610048)
- DNAJC30 (DnaJ heat shock protein family (Hsp40) member C30): Leber hereditary optic neuropathy (ORPHA:104, frequent)
- DRAM2 (DNA damage regulated autophagy modulator 2): Cone rod dystrophy (ORPHA:1872, frequent)
- EPRS1 (glutamyl-prolyl-tRNA synthetase 1): leukodystrophy, hypomyelinating, 15 (OMIM:617951)
- EXOSC3 (exosome component 3): Pontocerebellar hypoplasia type 1 (ORPHA:2254, frequent)
- EXOSC8 (exosome component 8): Pontocerebellar hypoplasia type 1 (ORPHA:2254, frequent)
- EXOSC9 (exosome component 9): Pontocerebellar hypoplasia type 1 (ORPHA:2254, frequent)
- FASTKD5 (FASTK mitochondrial RNA regulator 5): (OMIM:621431, 1/1)
- FSD1L (fibronectin type III and SPRY domain containing 1 like): Cone rod dystrophy (ORPHA:1872, frequent)
- GUCA1A (guanylate cyclase activator 1A): Cone rod dystrophy (ORPHA:1872, frequent); cone dystrophy 3 (OMIM:602093)
- GUCY2D (guanylate cyclase 2D, retinal): Cone rod dystrophy (ORPHA:1872, frequent)
- HMBS (hydroxymethylbilane synthase): LEUKOENCEPHALOPATHY, PORPHYRIA-RELATED (OMIM:620711, 1/1)
- HMCN1 (hemicentin 1): age related macular degeneration 1 (OMIM:603075)
- IFT140 (intraflagellar transport 140): retinitis pigmentosa 80 (OMIM:617781, 6/6); Cranioectodermal dysplasia 5 (OMIM:621180, 1/1)
- IFT54 (intraflagellar transport 54): Senior-Loken syndrome (ORPHA:3156, frequent)
- INVS (inversin): Senior-Loken syndrome (ORPHA:3156, frequent)
- IQCB1 (IQ motif containing B1): Senior-Loken syndrome (ORPHA:3156, frequent)
- KARS1 (lysyl-tRNA synthetase 1): DEAFNESS, CONGENITAL, AND ADULT-ONSET PROGRESSIVE LEUKOENCEPHALOPATHY (OMIM:619196, 1/1)
- KIAA1549 (KIAA1549): retinitis pigmentosa 86 (OMIM:618613, 3/3)
- KRAS (KRas proto-oncogene, GTPase): cardiofaciocutaneous syndrome 1 (OMIM:115150)
- LRP2 (LDL receptor related protein 2): Donnai-Barrow syndrome (OMIM:222448, frequent); Donnai-Barrow syndrome (ORPHA:2143, frequent)
- MAP2K1 (mitogen-activated protein kinase kinase 1): cardiofaciocutaneous syndrome 1 (OMIM:115150)
- MAP2K2 (mitogen-activated protein kinase kinase 2): cardiofaciocutaneous syndrome 1 (OMIM:115150)
- MEN1 (menin 1): Prolactinoma (ORPHA:2965, frequent)
- MERTK (MER proto-oncogene, tyrosine kinase): retinitis pigmentosa 38 (OMIM:613862, 2/2)
- MFSD8 (major facilitator superfamily domain containing 8): Cone rod dystrophy (ORPHA:1872, frequent)
- MT-ATP6 (mitochondrially encoded ATP synthase 6): Leber hereditary optic neuropathy (ORPHA:104, frequent)
- MT-CO1 (mitochondrially encoded cytochrome c oxidase I): Leber hereditary optic neuropathy (ORPHA:104, frequent)
- MT-CO3 (mitochondrially encoded cytochrome c oxidase III): Leber hereditary optic neuropathy (ORPHA:104, frequent)
- MT-CYB (mitochondrially encoded cytochrome b): Leber hereditary optic neuropathy (ORPHA:104, frequent)
- MT-ND1 (mitochondrially encoded NADH dehydrogenase 1): Leber hereditary optic neuropathy (ORPHA:104, frequent)
- MT-ND2 (mitochondrially encoded NADH dehydrogenase 2): Leber hereditary optic neuropathy (ORPHA:104, frequent)
- MT-ND4 (mitochondrially encoded NADH dehydrogenase 4): Leber hereditary optic neuropathy (ORPHA:104, frequent)
- MT-ND4L (mitochondrially encoded NADH 4L dehydrogenase): Leber hereditary optic neuropathy (ORPHA:104, frequent)
- MT-ND5 (mitochondrially encoded NADH dehydrogenase 5): Leber hereditary optic neuropathy (ORPHA:104, frequent)
- MT-ND6 (mitochondrially encoded NADH dehydrogenase 6): Leber hereditary optic neuropathy (ORPHA:104, frequent)
- MTTP (microsomal triglyceride transfer protein): Abetalipoproteinemia (ORPHA:14, frequent)
- NDUFS2 (NADH:ubiquinone oxidoreductase core subunit S2): Leber hereditary optic neuropathy (ORPHA:104, frequent); Leber Hereditary Optic Neuropathy, Autosomal Recessive  2 (OMIM:620569, 3/3)
- NEU1 (neuraminidase 1): sialidosis type 2 (OMIM:256550); Sialidosis type 1 (ORPHA:812, very frequent)
- NF1 (neurofibromin 1): 17q11 microdeletion syndrome (ORPHA:97685, frequent)
- NMNAT1 (nicotinamide nucleotide adenylyltransferase 1): Cone rod dystrophy (ORPHA:1872, frequent)
- NPHP1 (nephrocystin 1): Senior-Loken syndrome (ORPHA:3156, frequent)
- NPHP3 (nephrocystin 3): Senior-Loken syndrome (ORPHA:3156, frequent)
- NPHP4 (nephrocystin 4): Senior-Loken syndrome (ORPHA:3156, frequent)
- OAT (ornithine aminotransferase): Gyrate atrophy of choroid and retina (ORPHA:414, very frequent)
- OPA1 (OPA1 mitochondrial dynamin like GTPase): Behr syndrome (OMIM:210000); Autosomal dominant optic atrophy plus syndrome (ORPHA:1215, very frequent)
- OPN1LW (opsin 1, long wave sensitive): Cone rod dystrophy (ORPHA:1872, frequent)
- OPN1MW (opsin 1, medium wave sensitive): Cone rod dystrophy (ORPHA:1872, frequent)
- PAK2 (p21 (RAC1) activated kinase 2): Knobloch syndrome (ORPHA:1571, frequent)
- PCYT1A (phosphate cytidylyltransferase 1A, choline): spondylometaphyseal dysplasia-cone-rod dystrophy syndrome (OMIM:608940)
- PEX7 (peroxisomal biogenesis factor 7): Adult Refsum disease (ORPHA:773, occasional)
- PHYH (phytanoyl-CoA 2-hydroxylase): Adult Refsum disease (ORPHA:773, occasional)
- PITPNM3 (PITPNM family member 3): Cone rod dystrophy (ORPHA:1872, frequent)
- PNPLA6 (patatin like domain 6, lysophospholipase): Boucher-Neuhauser syndrome (OMIM:215470)
- POC1B (POC1 centriolar protein B): Cone rod dystrophy (ORPHA:1872, frequent)
- PPT1 (palmitoyl-protein thioesterase 1): neuronal ceroid lipofuscinosis 1 (OMIM:256730)
- PROM1 (prominin 1): Cone rod dystrophy (ORPHA:1872, frequent)
- PRPH2 (peripherin 2): Retinitis punctata albescens (ORPHA:52427, very frequent); Cone rod dystrophy (ORPHA:1872, frequent)
- PRPS1 (phosphoribosyl pyrophosphate synthetase 1): Charcot-Marie-Tooth disease X-linked recessive 5 (OMIM:311070, 5/5)
- RAB28 (RAB28, member RAS oncogene family): Cone rod dystrophy (ORPHA:1872, frequent)
- RAX2 (retina and anterior neural fold homeobox 2): Cone rod dystrophy (ORPHA:1872, frequent)
- RDH11 (retinol dehydrogenase 11): Retinitis pigmentosa-juvenile cataract-short stature-intellectual disability syndrome (ORPHA:436245, very frequent)
- RDH5 (retinol dehydrogenase 5): Retinitis punctata albescens (ORPHA:52427, very frequent)
- RHO (rhodopsin): Retinitis punctata albescens (ORPHA:52427, very frequent)
- RIMS1 (regulating synaptic membrane exocytosis 1): Cone rod dystrophy (ORPHA:1872, frequent)
- RLBP1 (retinaldehyde binding protein 1): Retinitis punctata albescens (ORPHA:52427, very frequent); Bothnia retinal dystrophy (ORPHA:85128, very frequent)
- RPGR (retinitis pigmentosa GTPase regulator): Cone rod dystrophy (ORPHA:1872, frequent)
- RPGRIP1 (RPGR interacting protein 1): Cone rod dystrophy (ORPHA:1872, frequent); cone-rod dystrophy 13 (OMIM:608194, 7/7)
- RS1 (retinoschisin 1): X-linked retinoschisis (ORPHA:792, very frequent); X-linked retinoschisis (OMIM:312700)
- SDCCAG8 (SHH signaling and ciliogenesis regulator SDCCAG8): Senior-Loken syndrome (ORPHA:3156, frequent)
- SEMA4A (semaphorin 4A): Cone rod dystrophy (ORPHA:1872, frequent); cone-rod dystrophy 10 (OMIM:610283)
- SH3BP2 (SH3 domain binding protein 2): Cherubism (ORPHA:184, occasional)
- SLC25A46 (solute carrier family 25 member 46): Pontocerebellar hypoplasia type 1 (ORPHA:2254, frequent); neuropathy, hereditary motor and sensory, type 6B (OMIM:616505)
- SON (SON DNA and RNA binding protein): ZTTK syndrome (ORPHA:500150, occasional)
- SOST (sclerostin): craniodiaphyseal dysplasia, autosomal dominant (OMIM:122860)
- TGFBI (transforming growth factor beta induced): lattice corneal dystrophy type I (OMIM:122200)
- TLCD3B (TLC domain containing 3B): Cone rod dystrophy (ORPHA:1872, frequent)
- TNFRSF11A (TNF receptor superfamily member 11a): autosomal recessive osteopetrosis 7 (OMIM:612301, 8/8)
- TPP1 (tripeptidyl peptidase 1): neuronal ceroid lipofuscinosis 2 (OMIM:204500)
- TREX1 (three prime repair exonuclease 1): retinal vasculopathy with cerebral leukoencephalopathy and systemic manifestations (OMIM:192315)
- TTLL5 (tubulin tyrosine ligase like 5): Cone rod dystrophy (ORPHA:1872, frequent)
- UBAP1L (ubiquitin associated protein 1 like): Cone rod dystrophy (ORPHA:1872, frequent)
- UCHL1 (ubiquitin C-terminal hydrolase L1): early-onset progressive neurodegeneration-blindness-ataxia-spasticity syndrome (OMIM:615491, 2/3)
- UNC119 (unc-119 lipid binding chaperone): Cone rod dystrophy (ORPHA:1872, frequent)
- VRK1 (VRK serine/threonine kinase 1): Pontocerebellar hypoplasia type 1 (ORPHA:2254, frequent)
- WDR19 (WD repeat domain 19): Senior-Loken syndrome (ORPHA:3156, frequent)
- ZNF408 (zinc finger protein 408): exudative vitreoretinopathy 6 (OMIM:616468)

Further genes annotated to more specific terms (16):
- AKT1 (AKT serine/threonine kinase 1)
- BAP1 (BRCA1 associated deubiquitinase 1)
- CTNNB1 (catenin beta 1)
- DNM1L (dynamin 1L)
- FA2H (fatty acid 2-hydroxylase)
- MFN2 (mitofusin 2)
- NF2 (NF2, moesin-ezrin-radixin like (MERLIN) tumor suppressor)
- PDGFB (platelet derived growth factor subunit B)
- PIK3CA (phosphatidylinositol-4,5-bisphosphate 3-kinase catalytic subunit alpha)
- RP1L1 (RP1 like 1)
- SMARCB1 (SWI/SNF related BAF chromatin remodeling complex subunit B1)
- SMARCE1 (SWI/SNF related BAF chromatin remodeling complex subunit E1)
- SMO (smoothened, frizzled class receptor)
- SUFU (SUFU negative regulator of hedgehog signaling)
- TERT (telomerase reverse transcriptase)
- TRAF7 (TNF receptor associated factor 7)

Identifier: HP:0000529
Synonyms: Loss of visual acuity; Progressive loss of vision; Progressive vision loss; Progressive visual acuity loss; Progressive visual impairment; Slowly progressive visual loss
Parent terms: is a Visual loss
Child terms with annotated genes: Slow decrease in visual acuity (34)
